Phenotype: Hepatic amyloidosis
Species: Homo sapiens
Database: Human Phenotype Ontology gene annotations
Description: A form of amyloidosis that affects the liver.
Identifier: HP:0012280
Parent terms: is a Amyloid deposition by anatomical site; is a Abnormal liver morphology

Genes with this phenotype in their diseases (5):
- APOA1 (apolipoprotein A1): (OMIM:620657, 3/3)
- LYZ (lysozyme): hereditary systemic amyloidosis 5 (OMIM:620658, 3/3)
- TNFRSF1A (TNF receptor superfamily member 1A): TNF receptor 1-associated periodic fever syndrome (OMIM:142680)
- B2M (beta-2-microglobulin): (OMIM:620659, 1/1); Variant ABeta2M amyloidosis (ORPHA:314652, occasional)
- SLC7A7 (solute carrier family 7 member 7): Lysinuric protein intolerance (ORPHA:470, occasional)
